# chronic pancreatitis

Organism: Xenopus tropicalis
Source: Alliance of Genome Resources disease annotations
Evidence codes: IEA electronic annotation

A pancreatitis that is characterized by long-term inflamation of the pancreas.

Associated genes (36):
- apoa4 (apolipoprotein A4): marker via orthology, IEA based on APOA4 (Hsa)
- bad (BCL2 associated agonist of cell death): marker via orthology, IEA based on Bad (Rno)
- bmi1 (BMI1 proto-oncogene, polycomb ring finger): marker via orthology, IEA based on BMI1 (Hsa)
- ca1 (carbonic anhydrase I): implicated via orthology, IEA based on CA1 (Hsa)
- ca2 (carbonic anhydrase 2): implicated via orthology, IEA based on CA2 (Hsa)
- cbs (cystathionine-beta-synthase): marker via orthology, IEA based on Cbs (Rno)
- cftr (cystic fibrosis transmembrane conductance regulator): implicated via orthology, IEA based on CFTR (Hsa)
- col1a1 (collagen, type I, alpha 1): implicated via orthology, IEA based on Col1a1 (Rno)
- ctrc (chymotrypsin C): implicated via orthology, IEA based on CTRC (Hsa)
- cygb (cytoglobin): marker via orthology, IEA based on Cygb (Rno)
- dll1 (delta-like 1): marker via orthology, IEA based on DLL1 (Hsa)
- gli1 (GLI family zinc finger 1): marker via orthology, IEA based on Gli1 (Rno)
- ifng (interferon gamma): marker via orthology, IEA based on Ifng (Rno)
- il1b (interleukin 1 beta): implicated via orthology, IEA based on IL1B (Hsa)
- jag1 (jagged 1): marker via orthology, IEA based on JAG1 (Hsa)
- LOC100494927 (serine protease inhibitor Kazal-type 1): marker via orthology, IEA based on Spink1 (Rno) | implicated via orthology, IEA based on SPINK1 (Hsa), Spink1 (Rno)
- LOC100498083 (trypsin): implicated via orthology, IEA based on PRSS1 (Hsa), PRSS2 (Hsa), Prss3b (Mmu)
- LOC101730924 (trypsin): implicated via orthology, IEA based on PRSS1 (Hsa), PRSS2 (Hsa), Prss3b (Mmu)
- LOC101730988 (trypsin): implicated via orthology, IEA based on PRSS1 (Hsa), PRSS2 (Hsa), Prss3b (Mmu)
- LOC105945797 (trypsin): implicated via orthology, IEA based on PRSS1 (Hsa), PRSS2 (Hsa), Prss3b (Mmu)
- LOC105946938 (interleukin-1 beta-like): implicated via orthology, IEA based on IL1B (Hsa)
- LOC116406450 (trypsin-like): implicated via orthology, IEA based on PRSS1 (Hsa), PRSS2 (Hsa), Prss3b (Mmu)
- LOC116412104 (trypsin-like): implicated via orthology, IEA based on PRSS1 (Hsa), PRSS2 (Hsa), Prss3b (Mmu)
- LOC116412105 (trypsin-like): implicated via orthology, IEA based on PRSS1 (Hsa), Prss3b (Mmu)
- LOC116412106 (trypsin-like): implicated via orthology, IEA based on PRSS1 (Hsa), Prss3b (Mmu)
- LOC496623 (uncharacterized LOC496623): implicated via orthology, IEA based on PRSS1 (Hsa), PRSS2 (Hsa), Prss3b (Mmu)
- ngf (nerve growth factor): marker via orthology, IEA based on Ngf (Rno)
- ngfr (nerve growth factor receptor): marker via orthology, IEA based on NGFR (Hsa)
- nqo1 (NAD(P)H dehydrogenase, quinone 1): marker via orthology, IEA based on Nqo1 (Rno)
- prss1 (serine protease 1): implicated via orthology, IEA based on PRSS1 (Hsa), PRSS2 (Hsa), Prss3b (Mmu)
- prss2 (serine protease 2): implicated via orthology, IEA based on PRSS1 (Hsa), PRSS2 (Hsa), Prss3b (Mmu)
- ptch1 (patched 1): marker via orthology, IEA based on Ptch1 (Rno)
- rnf2 (ring finger protein 2): marker via orthology, IEA based on RNF2 (Hsa)
- smo (smoothened, frizzled class receptor): marker via orthology, IEA based on Smo (Rno)
- tgfb1 (transforming growth factor beta 1): marker via orthology, IEA based on Tgfb1 (Rno)
- try10 (trypsin 10): implicated via orthology, IEA based on PRSS1 (Hsa), PRSS2 (Hsa), Prss3b (Mmu)

Further genes annotated to more specific terms (1):
- mhc2-dab (major histocompatibility complex, class II, DA beta)

Identifier: DOID:0051065
Parent terms: is a pancreatitis
Child terms with annotated genes: autoimmune pancreatitis (2)
